# dehydrodolichyl diphosphate synthase complex

Organism: Canis lupus familiaris
Source: Gene Ontology annotations
Aspect: cellular component
Evidence codes: IBA biological aspect of ancestor; IEA electronic annotation

A protein complex which is capable of dehydrodolichyl diphosphate synthase activity.

Genes annotated directly (2):
- DHDDS (dehydrodolichyl diphosphate synthase subunit): part of, IEA
- NUS1 (NUS1 dehydrodolichyl diphosphate synthase subunit): part of, IEA; IBA

Identifier: GO:1904423
Parent terms: is a polyprenyl diphosphate synthase complex
